Set: PMC8896392-12964 2022 823 MOESM6 ESM.xlsx-PIK3CG-PIK3CG PIK3CG
Species: Homo sapiens
Database: Enrichr library Rummagene kinases
Study: PMC8896392
Set type: gene sets mined from supplementary tables of open-access papers
Resource: https://rummagene.com/

Genes (21):
APC, AXL, CD28, CTNNB1, ETS1, GAB1, GRAP, GRAPL, GRB2, GRK2, IGF1R, IL6ST, IRS1, IRS2, IRS4, KIT, LTK, LYN, NOTCH1, STAT1, TGFBR1
